microRNA set: saccharopine dehydrogenase (NAD+, L-glutamate-forming) activity (GO:0047131)
Species: Homo sapiens
Database: miEAA, GO Annotations indirect mature

microRNAs (2):
hsa-miR-653-5p, hsa-miR-591
